Disease: gas gangrene
Species: Homo sapiens
Database: Alliance of Genome Resources disease annotations
Description: A commensal bacterial infectious disease that results in infection, located in muscle tissue, has material basis in Clostridium perfringens, which produce gas that becomes trapped in the infected tissue. Gas gangrene usually develops after injuries or surgery. The infection has symptom large blisters, has symptom pain in the infected area, has symptom myonecrosis, has symptom gas production, and has symptom sepsis.
Identifier: DOID:9159
Synonyms: gas bacillus infection; gas gangrenes; myonecrosis
Parent terms: is a commensal bacterial infectious disease; is a muscle tissue disease; is a Clostridium Infections
Evidence codes: IEP expression pattern

Associated genes (1):
- GSN (gelsolin): marker, IEP PMID:9142022
